# Mesenchymal stem cell, Gingiva

Organism: Homo sapiens
Source: CellMarker 2.0
Tissue: Gingiva
Condition: normal

Marker genes (7):
- ALCAM (activated leukocyte cell adhesion molecule): reported as CD166; experiment (PMID 29604386)
- CD44 (CD44 molecule (IN blood group)): experiment (PMID 29604386)
- ENG (endoglin): experiment (PMID 29604386)
- ITGA5 (integrin subunit alpha 5): reported as CD49e; experiment (PMID 29604386)
- ITGB1 (integrin subunit beta 1): reported as CD29; experiment (PMID 29604386)
- NT5E (5'-nucleotidase ecto): reported as CD73; experiment (PMID 29604386)
- THY1 (Thy-1 cell surface antigen): reported as CD90; experiment (PMID 29604386)

Cell Ontology: CL:0000134
Papers: Applications of inflammation-derived gingival stem cells for testing the biocompatibility of dental restorative biomaterials. Annals of anatomy = Anatomischer Anzeiger : official organ of the Anatomische Gesellschaft 2018 (PMID 29604386)
